Gene list: Diphtheria
Species: Homo sapiens
Database: Enrichr library Rare Diseases AutoRIF Gene Lists
Set type: genes associated with a disease
Resource: https://amp.pharm.mssm.edu/geneshot/

Genes (118):
- AFP (alpha fetoprotein)
- AGA (aspartylglucosaminidase)
- AGRP (agouti related neuropeptide)
- AHR (aryl hydrocarbon receptor)
- ANG (angiogenin)
- APC (APC regulator of Wnt signaling pathway)
- APCS (amyloid P component, serum)
- APOE (apolipoprotein E)
- ASL (argininosuccinate lyase)
- BAD (BCL2 associated agonist of cell death)
- BAX (BCL2 associated X, apoptosis regulator)
- BCL2L1 (BCL2 like 1)
- BCR (BCR activator of RhoGEF and GTPase)
- BID (BH3 interacting domain death agonist)
- BORA (BORA aurora kinase A activator)
- C2 (complement C2)
- C3 (complement C3)
- C7 (complement C7)
- CA2 (carbonic anhydrase 2)
- CAD (carbamoyl-phosphate synthetase 2, aspartate transcarbamylase, and dihydroorotase)
- CASP3 (caspase 3)
- CBLIF (cobalamin binding intrinsic factor)
- CCL2 (C-C motif chemokine ligand 2)
- CCR2 (C-C motif chemokine receptor 2)
- CD14 (CD14 molecule)
- CD19 (CD19 molecule)
- CD207 (CD207 molecule)
- CD22 (CD22 molecule)
- CD27 (CD27 molecule)
- CD28 (CD28 molecule)
- CD34 (CD34 molecule)
- CD4 (CD4 molecule)
- CD40 (CD40 molecule)
- CD44 (CD44 molecule (IN blood group))
- CD68 (CD68 molecule)
- CD80 (CD80 molecule)
- CD86 (CD86 molecule)
- CD9 (CD9 molecule)
- CFP (complement factor properdin)
- CIC (capicua transcriptional repressor)
- COIL (coilin)
- CRYZ (crystallin zeta)
- CSF3R (colony stimulating factor 3 receptor)
- CX3CR1 (C-X3-C motif chemokine receptor 1)
- CXCL10 (C-X-C motif chemokine ligand 10)
- CXCL9 (C-X-C motif chemokine ligand 9)
- CXCR3 (C-X-C motif chemokine receptor 3)
- DDC (dopa decarboxylase)
- DPH1 (diphthamide biosynthesis 1)
- DPH2 (diphthamide biosynthesis 2)
- DPH5 (diphthamide biosynthesis 5)
- DPT (dermatopontin)
- EEF2 (eukaryotic translation elongation factor 2)
- EGF (epidermal growth factor)
- EGFR (epidermal growth factor receptor)
- ERBB2 (erb-b2 receptor tyrosine kinase 2)
- FAS (Fas cell surface death receptor)
- FAU (FAU ubiquitin like and ribosomal protein S30 fusion)
- FGF1 (fibroblast growth factor 1)
- FGF2 (fibroblast growth factor 2)
- FLT3 (fms related receptor tyrosine kinase 3)
- FOS (Fos proto-oncogene, AP-1 transcription factor subunit)
- FOXP3 (forkhead box P3)
- FURIN (furin, paired basic amino acid cleaving enzyme)
- GAL (galanin and GMAP prepropeptide)
- GAN (gigaxonin)
- GPI (glucose-6-phosphate isomerase)
- HBEGF (heparin binding EGF like growth factor)
- HEXA (hexosaminidase subunit alpha)
- HP (haptoglobin)
- IGF2 (insulin like growth factor 2)
- IL10 (interleukin 10)
- IL13 (interleukin 13)
- IL17C (interleukin 17C)
- IL2 (interleukin 2)
- IL2RA (interleukin 2 receptor subunit alpha)
- IL3 (interleukin 3)
- ITCH (itchy E3 ubiquitin protein ligase)
- KIT (KIT proto-oncogene, receptor tyrosine kinase)
- KLHL27 (kelch like family member 27)
- KY (kyphoscoliosis peptidase)
- LGR5 (leucine rich repeat containing G protein-coupled receptor 5)
- LOX (lysyl oxidase)
- MAL (mal, T cell differentiation protein (MAL blood group))
- MCC (MCC regulator of Wnt signaling pathway)
- MPL (MPL proto-oncogene, thrombopoietin receptor)
- MSC (musculin)
- MSN (moesin)
- NAV1 (neuron navigator 1)
- NODAL (nodal growth differentiation factor)
- NPS (neuropeptide S)
- NPY (neuropeptide Y)
- OMP (olfactory marker protein)
- PARP1 (poly(ADP-ribose) polymerase 1)
- PDC (phosducin)
- PIP (prolactin induced protein)
- PLAUR (plasminogen activator, urokinase receptor)
- POMC (proopiomelanocortin)
- POU4F3 (POU class 4 homeobox 3)
- REN (renin)
- RHO (rhodopsin)
- SOX2 (SRY-box transcription factor 2)
- SRC (SRC proto-oncogene, non-receptor tyrosine kinase)
- SRI (sorcin)
- STAT3 (signal transducer and activator of transcription 3)
- STS (steroid sulfatase)
- TAT (tyrosine aminotransferase)
- TF (transferrin)
- TG (thyroglobulin)
- TGFB1 (transforming growth factor beta 1)
- TLE5 (TLE family member 5, transcriptional modulator)
- TLR4 (toll like receptor 4)
- TLR9 (toll like receptor 9)
- TNF (tumor necrosis factor)
- TOX (thymocyte selection associated high mobility group box)
- TYR (tyrosinase)
- UCP1 (uncoupling protein 1)
- ZP3 (zona pellucida glycoprotein 3)
